# pulmonary tuberculosis

Organism: Mus musculus
Source: Alliance of Genome Resources disease annotations
Evidence codes: IEA electronic annotation

A tuberculosis that is a contagious disease located in lungs. The infection has symptom fever, has symptom cough, has symptom difficulty in breathing, has symptom inflammatory infiltrations, has symptom formation of tubercles, has symptom caseation, has symptom pleural effusion, and has symptom fibrosis.

Associated genes (100):
- Ccl1 (C-C motif chemokine ligand 1): implicated via orthology, IEA based on CCL1 (Hsa)
- Cd1d1 (CD1d1 antigen): implicated via orthology, IEA based on CD1D (Hsa)
- Ereg (epiregulin): implicated via orthology, IEA based on EREG (Hsa)
- Cd14 (CD14 antigen): marker via orthology, IEA based on CD14 (Hsa) | implicated via orthology, IEA based on CD14 (Hsa)
- Nfkbia (nuclear factor of kappa light polypeptide gene enhancer in B cells inhibitor, alpha): marker via orthology, IEA based on NFKBIA (Hsa)
- Gstt1 (glutathione S-transferase, theta 1): implicated via orthology, IEA based on GSTT1 (Hsa)
- Ccl5 (C-C motif chemokine ligand 5): implicated via orthology, IEA based on CCL5 (Hsa) | marker via orthology, IEA based on CCL5 (Hsa)
- Ccl2 (C-C motif chemokine ligand 2): implicated via orthology, IEA based on CCL2 (Hsa)
- Foxp3 (forkhead box P3): implicated via orthology, IEA based on FOXP3 (Hsa)
- Cd209e (CD209e antigen): implicated via orthology, IEA based on CD209 (Hsa)
- Abcb1a (ATP-binding cassette, sub-family B member 1A): implicated via orthology, IEA based on ABCB1 (Hsa)
- Egfr (epidermal growth factor receptor): implicated via orthology, IEA based on EGFR (Hsa)
- H2-Ab1 (histocompatibility 2, class II antigen A, beta 1): implicated via orthology, IEA based on HLA-DQB1 (Hsa)
- H2-Eb1 (histocompatibility 2, class II antigen E beta): implicated via orthology, IEA based on HLA-DRB1 (Hsa)
- Gstm6 (glutathione S-transferase, mu 6): implicated via orthology, IEA based on GSTM1 (Hsa)
- Cyba (cytochrome b-245, alpha polypeptide): implicated via orthology, IEA based on CYBA (Hsa)
- Cd1d2 (CD1d2 antigen): implicated via orthology, IEA based on CD1D (Hsa)
- Pdcd1 (programmed cell death 1): marker via orthology, IEA based on PDCD1 (Hsa)
- Il23r (interleukin 23 receptor): implicated via orthology, IEA based on IL23R (Hsa)
- Cd209d (CD209d antigen): implicated via orthology, IEA based on CD209 (Hsa), CLEC4M (Hsa)
- Ptpn22 (protein tyrosine phosphatase, non-receptor type 22 (lymphoid)): implicated via orthology, IEA based on PTPN22 (Hsa)
- Kir3dl1 (killer cell immunoglobulin-like receptor, three domains, long cytoplasmic tail, 1): implicated via orthology, IEA based on KIR3DS1 (Hsa)
- Ifng (interferon gamma): implicated via orthology, IEA based on IFNG (Hsa)
- Crp (C-reactive protein, pentraxin-related): marker via orthology, IEA based on CRP (Hsa)
- Tnf (tumor necrosis factor): implicated via orthology, IEA based on TNF (Hsa)
- Il1rn (interleukin 1 receptor antagonist): implicated via orthology, IEA based on IL1RN (Hsa) | marker via orthology, IEA based on IL1RN (Hsa)
- Tlr1 (toll-like receptor 1): implicated via orthology, IEA based on TLR1 (Hsa) | marker via orthology, IEA based on TLR1 (Hsa)
- Lta (lymphotoxin A): implicated via orthology, IEA based on LTA (Hsa)
- Il27 (interleukin 27): implicated via orthology, IEA based on IL27 (Hsa)
- Fcgr1 (Fc receptor, IgG, high affinity I): marker via orthology, IEA based on FCGR1A (Hsa)
- Atf3 (activating transcription factor 3): marker via orthology, IEA based on ATF3 (Hsa)
- Il4ra (interleukin 4 receptor, alpha): marker via orthology, IEA based on IL4R (Hsa)
- Il6 (interleukin 6): marker via orthology, IEA based on IL6 (Hsa)
- Havcr2 (hepatitis A virus cellular receptor 2): marker via orthology, IEA based on HAVCR2 (Hsa)
- Cd209c (CD209c antigen): implicated via orthology, IEA based on CD209 (Hsa)
- Mbl2 (mannose-binding lectin (protein C) 2): implicated via orthology, IEA based on MBL2 (Hsa)
- Il1b (interleukin 1 beta): implicated via orthology, IEA based on IL1B (Hsa) | marker via orthology, IEA based on IL1B (Hsa)
- Adipoq (adiponectin, C1Q and collagen domain containing): marker via orthology, IEA based on ADIPOQ (Hsa)
- Ddit3 (DNA-damage inducible transcript 3): marker via orthology, IEA based on DDIT3 (Hsa)
- Cxcl10 (C-X-C motif chemokine ligand 10): marker via orthology, IEA based on CXCL10 (Hsa)
- H2-Eb2 (histocompatibility 2, class II antigen E beta2): implicated via orthology, IEA based on HLA-DRB1 (Hsa)
- Ifngr2 (interferon gamma receptor 2): implicated via orthology, IEA based on IFNGR2 (Hsa)
- Tlr6 (toll-like receptor 6): implicated via orthology, IEA based on TLR6 (Hsa)
- Il6ra (interleukin 6 receptor, alpha): marker via orthology, IEA based on IL6R (Hsa)
- Nod2 (nucleotide-binding oligomerization domain containing 2): implicated via orthology, IEA based on NOD2 (Hsa)
- Mif (macrophage migration inhibitory factor (glycosylation-inhibiting factor)): implicated via orthology, IEA based on MIF (Hsa)
- Il17f (interleukin 17F): implicated via orthology, IEA based on IL17F (Hsa)
- Kir3dl2 (killer cell immunoglobulin-like receptor, three domains, long cytoplasmic tail, 2): implicated via orthology, IEA based on KIR3DS1 (Hsa)
- Tap2 (transporter 2, ATP-binding cassette, sub-family B (MDR/TAP)): implicated via orthology, IEA based on TAP2 (Hsa)
- Cd209b (CD209b antigen): implicated via orthology, IEA based on CD209 (Hsa), CLEC4M (Hsa)
- Tlr4 (toll-like receptor 4): implicated via orthology, IEA based on TLR4 (Hsa) | marker via orthology, IEA based on TLR4 (Hsa)
- Chit1 (chitinase 1): marker via orthology, IEA based on CHIT1 (Hsa)
- Ccr5 (C-C motif chemokine receptor 5): marker via orthology, IEA based on CCR5 (Hsa)
- Il17a (interleukin 17A): implicated via orthology, IEA based on IL17A (Hsa)
- Nat2 (N-acetyltransferase 2 (arylamine N-acetyltransferase)): implicated via orthology, IEA based on NAT2 (Hsa)
- Jun (Jun proto-oncogene, AP-1 transcription factor subunit): implicated via orthology, IEA based on JUN (Hsa)
- Gbe1 (1,4-alpha-glucan branching enzyme 1): implicated via orthology, IEA based on GBE1 (Hsa)
- Nat3 (N-acetyltransferase 3): implicated via orthology, IEA based on NAT2 (Hsa)
- Sftpa1 (surfactant associated protein A1): implicated via orthology, IEA based on SFTPA1 (Hsa)
- Cd40lg (CD40 ligand): implicated via orthology, IEA based on CD40LG (Hsa)
- Nat1 (N-acetyl transferase 1): implicated via orthology, IEA based on NAT2 (Hsa)
- Nos2 (nitric oxide synthase 2, inducible): implicated via orthology, IEA based on NOS2 (Hsa)
- Gstm3 (glutathione S-transferase, mu 3): implicated via orthology, IEA based on GSTM1 (Hsa)
- Slc11a1 (solute carrier family 11 (proton-coupled divalent metal ion transporters), member 1): implicated via orthology, IEA based on SLC11A1 (Hsa)
- Itih4 (inter alpha-trypsin inhibitor, heavy chain 4): marker via orthology, IEA based on ITIH4 (Hsa)
- Cyp27b1 (cytochrome P450, family 27, subfamily b, polypeptide 1): implicated via orthology, IEA based on CYP27B1 (Hsa)
- Trem1 (triggering receptor expressed on myeloid cells 1): marker via orthology, IEA based on TREM1 (Hsa)
- Gstm2 (glutathione S-transferase, mu 2): implicated via orthology, IEA based on GSTM1 (Hsa)
- Pdcd1lg2 (programmed cell death 1 ligand 2): marker via orthology, IEA based on PDCD1LG2 (Hsa)
- Ada (adenosine deaminase): marker via orthology, IEA based on ADA (Hsa)
- Vdr (vitamin D (1,25-dihydroxyvitamin D3) receptor): implicated via orthology, IEA based on VDR (Hsa)
- Dusp14 (dual specificity phosphatase 14): implicated via orthology, IEA based on DUSP14 (Hsa)
- Tlr2 (toll-like receptor 2): implicated via orthology, IEA based on TLR2 (Hsa) | marker via orthology, IEA based on TLR2 (Hsa)
- Marco (macrophage receptor with collagenous structure): implicated via orthology, IEA based on MARCO (Hsa)
- Cd274 (CD274 antigen): marker via orthology, IEA based on CD274 (Hsa)
- Ccl12 (C-C motif chemokine ligand 12): implicated via orthology, IEA based on CCL2 (Hsa)
- Irak1 (interleukin-1 receptor-associated kinase 1): implicated via orthology, IEA based on IRAK1 (Hsa)
- Il15 (interleukin 15): marker via orthology, IEA based on IL15 (Hsa)
- Cd163 (CD163 antigen): marker via orthology, IEA based on CD163 (Hsa)
- Il18 (interleukin 18): marker via orthology, IEA based on IL18 (Hsa)
- Plaur (plasminogen activator, urokinase receptor): marker via orthology, IEA based on PLAUR (Hsa)
- Abcb1b (ATP-binding cassette, sub-family B member 1B): implicated via orthology, IEA based on ABCB1 (Hsa)
- Cd86 (CD86 antigen): marker via orthology, IEA based on CD86 (Hsa)
- Tlr8 (toll-like receptor 8): implicated via orthology, IEA based on TLR8 (Hsa)
- C3 (complement component 3): marker via orthology, IEA based on C3 (Hsa)
- Alox5 (arachidonate 5-lipoxygenase): implicated via orthology, IEA based on ALOX5 (Hsa)
- Ptgdr2 (prostaglandin D2 receptor 2): marker via orthology, IEA based on PTGDR2 (Hsa)
- Cd36 (CD36 molecule): implicated via orthology, IEA based on CD36 (Hsa)
- Akt1 (Akt serine/threonine kinase 1): implicated via orthology, IEA based on AKT1 (Hsa)
- Il13 (interleukin 13): marker via orthology, IEA based on IL13 (Hsa)
- Gzma (granzyme A): marker via orthology, IEA based on GZMA (Hsa)
- Gbp5 (guanylate binding protein 5): marker via orthology, IEA based on GBP5 (Hsa)
- Cd209a (CD209a antigen): implicated via orthology, IEA based on CD209 (Hsa)
- Ifngr1 (interferon gamma receptor 1): implicated via orthology, IEA based on IFNGR1 (Hsa)
- Ido1 (indoleamine 2,3-dioxygenase 1): marker via orthology, IEA based on IDO1 (Hsa)
- Mir30a (microRNA 30a): marker via orthology, IEA based on MIR30A (Hsa)
- Tap1 (transporter 1, ATP-binding cassette, sub-family B (MDR/TAP)): implicated via orthology, IEA based on TAP1 (Hsa)
- Gstm1 (glutathione S-transferase, mu 1): implicated via orthology, IEA based on GSTM1 (Hsa)
- Tlr9 (toll-like receptor 9): implicated via orthology, IEA based on TLR9 (Hsa)
- Il12rb1 (interleukin 12 receptor, beta 1): implicated via orthology, IEA based on IL12RB1 (Hsa)

Identifier: DOID:2957
Synonyms: Pulmonary Consumption; pulmonary consumptions; Pulmonary Phthises; Pulmonary Phthisis; pulmonary tuberculoses
Parent terms: is a tuberculosis; is a lung disease; is a Respiratory Tract Infections
